Gene set: Tuft cell - Small Intestine
Species: Homo sapiens
Database: Enrichr library HuBMAP ASCTplusB augmented 2022
Set type: marker genes of a cell type
Resource: https://hubmapconsortium.github.io/ccf-asct-reporter/

Genes (103):
ADAMTS2, ADRM1, AGAP1, AIP, ANAPC2, ARFGAP1, ARMC6, ARRDC1, ATAD3A, ATG2A, BAG6, CLDN4, COBL, COPE, CTDSP1, CTSD, CTU2, DCAF15, DCLK1, DDX39A, DDX49, DGKQ, DHPS, DPP7, EDC4,
EGLN2, FBLIM1, FBXW5, FCGRT, FKBP8, FO538757.1, GPAA1, GPATCH3, GPR137, GRK2, GUK1, HDAC10, HPS6, IDUA, INTS1, IRF7, KIF13A, KIFC2, KRT8, LIN37, LMF2, LMTK1, LYPLA2, MAP1S, MIIP,
MISP, MOB3B, MPND, MUS81, NAPA, NDUFA13, NOC4L, PAXX, PCED1A, PLXNA2, PNPLA6, POLRMT, PUF60, RAB1B, RHOT2, RPS6KA4, RTEL1, SBNO2, SELENBP1, SF3B5, SLC10A3, SLC25A1P5, SLC25A39, SLC4A2, SNAPC2,
SPATA2L, STX10, SYK, TAGLN2, TAS1R3, TBC1D10A, TCIRG1, TMED1, TMEM115, TMEM222, TMPRSS2, TSC22D4, TSSC4, TWF2, VPS18, WASH7P, WDR24, WDR83OS, WNK2, XAB2, ZBTB45, ZBTB48, ZC3H3, ZGPAT, ZNF408,
ZNF513, ZNF653, ZSWIM8
